# UQ con

Organism: Caenorhabditis elegans
Source: WormEnrichr library Pfam Domains 2019
Set type: genes whose proteins contain a domain or belong to a family

Genes (11):
uev-1, let-70, ubc-1, ubc-25, ubc-12, ubc-7, ubc-13, ubc-17, ubc-21, uev-3, ubc-9
